Organism: Candida dubliniensis CD36
Source: Gene Ontology annotations
Aspect: molecular function
Evidence codes: IEA electronic annotation

Genes annotated directly (1):
- SMX4 (U4/U6-U5 snRNP complex subunit): enables, IEA

GO term: telomerase RNA binding
Binding to the telomerase RNA template.
Identifier: GO:0070034
Parent terms: is a RNA binding
